Organism: Danio rerio
Source: Alliance of Genome Resources disease annotations
Evidence codes: IEA electronic annotation

Associated genes (9):
- abca12 (ATP binding cassette subfamily A member 12): implicated via orthology, IEA based on ABCA12 (Hsa)
- si:dkey-17e16.9 (si:dkey-17e16.9): implicated via orthology, IEA based on ALOXE3 (Hsa)
- tgm1 (transglutaminase 1, K polypeptide): implicated via orthology, IEA based on TGM1 (Hsa), Tgm1 (Mmu)
- tgm1l2 (transglutaminase 1 like 2): implicated via orthology, IEA based on TGM1 (Hsa), Tgm1 (Mmu)
- tgm1l3 (transglutaminase 1 like 3): implicated via orthology, IEA based on TGM1 (Hsa), Tgm1 (Mmu)
- tgm1l4 (transglutaminase 1 like 4): implicated via orthology, IEA based on TGM1 (Hsa), Tgm1 (Mmu)
- tgm1l5 (transglutaminase 1 like 5): implicated via orthology, IEA based on TGM1 (Hsa), Tgm1 (Mmu)
- tgm1l6 (transglutaminase 1-like 6): implicated via orthology, IEA based on TGM1 (Hsa), Tgm1 (Mmu)
- zgc:152891 (zgc:152891): implicated via orthology, IEA based on ALOXE3 (Hsa)

Disease: autosomal recessive congenital ichthyosis 1
An autosomal recessive congenital ichthyosis that is characterized by lamellar ichthyosis, ectropion, eclabium and hyperkeratosis that has material basis in homozygous or compound heterozygous mutation in the TGM1 gene on chromosome 14q11.2.
Identifier: DOID:0060656
Synonyms: ARCI1; AUTOSOMAL RECESSIVE CONGENITAL ICHTHYOSIS TYPE 1; bathing suit ichthyosis; collodion baby syndrome; collodion baby syndromes; collodion fetus
Parent terms: is a autosomal recessive congenital ichthyosis
